Organism: Homo sapiens
Source: Harmonizome dataset Kinase Library Tyrosine Kinome Atlas
Set type: kinase
Association: substrate-kinase associations from high-thorughput and low-thoroughput phosphoproteomics data
Measurement: protein expression by mass spectrometry

Genes (100):
CSNK2A2, MAGI1, ARHGEF15, ANKRD26, LILRB1, DAPP1, PPBP, RFTN1, RABGAP1L, LSM14B, ZCCHC3, KAT2B, EXPH5, CHERP, GTF2E1, SIPA1L1, LANCL1, DPH6, FHOD1, LILRB2, LOC102725035, CYP19A1, SMG8, TEX2, UBE2E2,
UBE2E3, UBE2E1, DOK3, FCRL6, CKAP4, PCYOX1, RRM1, FHIT, PDCD4, CHD2, VCP, ABCC2, PRMT3, TCHP, KAT2A, CEACAM3, CLEC12B, RGS10, COG3, PTPRB, ELP3, CD300LB, MTHFD1L, ZNF512, PAFAH1B1,
PTPRH, LY6G6F, AHCY, ARAP3, KLC3, MCC, DNAJB4, RPL36AL, PLCL2, LY9, ZC3HAV1L, GMPPA, TIMM44, FBXO9, TRIP11, TWF1, SCAF8, RALY, AFG2B, VPS35, VPS28, NYAP2, JUN, CDK14, CDK15,
SHANK2, TRIM25, CEP89, PILRA, PBX2, PTPRA, UTP18, EPHA7, CMPK1, SH3GLB1, MTMR10, EPB41, MS4A2, MX2, SNRNP200, ASPM, ARHGAP33, TAMALIN, SELP, SH3GLB2, TGFB1I1, DAB1, ARRDC3, ACOX1, STAM2

Set: HCK
HCK proto-oncogene, Src family tyrosine kinase. The protein encoded by this gene is a member of the Src family of tyrosine kinases. This protein is primarily hemopoietic, particularly in cells of the myeloid and B-lymphoid lineages. It may help couple the Fc receptor to the activation of the respiratory burst. In addition, it may play a role in neutrophil migration and in the degranulation of neutrophils. Multiple isoforms with different subcellular distributions are produced due to both alternative splicing and the use of alternative translation initiation codons, including a non-AUG (CUG) codon. [provided by RefSeq, Feb 2010] (NCBI Entrez Gene Database, 3055)
